# Cep95

Organism: Mus musculus
Source: miEAA, miRTarBase mature

microRNAs (2):
mmu-miR-149-5p, mmu-miR-24-3p
